Organism: Schizosaccharomyces pombe
Source: PomBase single-locus phenotype annotations

Genes whose perturbation gives this phenotype (1):
- gcn2 (eIF2 alpha kinase Gcn2): gcn2delta (deletion, Flow cytometry data) PMID:19033384

Phenotype: normal negative regulation of DNA replication during cellular response to methyl methanesulfonate
A regulation phenotype in which regulation of DNA replication during the mitotic cell cycle is normal (i.e. indistinguishable from wild type) during a cellular response to methyl methanesulfonate.
Identifier: FYPO:0002997
Synonyms: normal negative regulation of DNA replication during cellular response to methyl methanesulphonate; normal negative regulation of DNA replication during cellular response to MMS; normal negative regulation of nuclear cell cycle DNA replication during cellular response to methyl methanesulfonate
Parent terms: is a normal cellular process during vegetative growth; is a regulation phenotype during vegetative growth
